Gene set: response to cAMP (GO:0051591)
Species: Danio rerio
Database: FishEnrichr library GO Biological Process GeneRIF Predicted zscore
Set type: genes predicted for the term from their co-expression with genes already linked to it

Genes (65):
- npas4a (neuronal PAS domain protein 4a)
- spred2b (sprouty related EVH1 domain containing 2b)
- nr5a1a (nuclear receptor subfamily 5, group A, member 1a)
- hsp90aa1.2 (heat shock protein 90 alpha family class A member 1, tandem duplicate 2)
- fgf1a (fibroblast growth factor 1a)
- sema6cb (semaphorin 6Cb)
- maptb (microtubule-associated protein tau b)
- fgf23 (fibroblast growth factor 23)
- lnx1 (ligand of numb-protein X 1)
- atp6v1h (ATPase H+ transporting V1 subunit H)
- rac3b (Rac family small GTPase 3b)
- gpr151 (G protein-coupled receptor 151)
- cyp19a1a (cytochrome P450 family 19 subfamily A member 1a)
- mapk8b (mitogen-activated protein kinase 8b)
- diras1a (DIRAS family GTPase 1a)
- ifng1r (interferon gamma related)
- mapk8ip3 (mitogen-activated protein kinase 8 interacting protein 3)
- kif1b (kinesin family member 1B)
- agr2 (anterior gradient 2)
- celf2 (cugbp, Elav-like family member 2)
- olfm1a (olfactomedin 1a)
- pth2 (parathyroid hormone 2)
- hsp70.3 (heat shock cognate 70-kd protein, tandem duplicate 3)
- slc4a1b (solute carrier family 4 member 1b (Diego blood group))
- kif5aa (kinesin family member 5A, a)
- tcf7l2 (transcription factor 7 like 2)
- nsfa (N-ethylmaleimide-sensitive factor a)
- msi2b (musashi RNA-binding protein 2b)
- zic4 (zic family member 4)
- per2 (period circadian clock 2)
- pcdh17 (protocadherin 17)
- zic2a (zic family member 2 (odd-paired homolog, Drosophila), a)
- appb (amyloid beta precursor protein b)
- LOC100149700
- atp6v1aa (ATPase H+ transporting V1 subunit Aa)
- cxcr2 (C-X-C motif chemokine receptor 2)
- nsmfb (NMDA receptor synaptonuclear signaling and neuronal migration factor b)
- fez1 (fasciculation and elongation protein zeta 1 (zygin I))
- clstn1 (calsyntenin 1)
- cdk5r1b (cyclin dependent kinase 5, regulatory subunit 1b (p35))
- plxna3 (plexin A3)
- pth4 (parathyroid hormone 4)
- sim1a (SIM bHLH transcription factor 1a)
- pcdh15a (protocadherin-related 15a)
- slit2 (slit homolog 2 (Drosophila))
- asic1a (acid sensing ion channel subunit 1a)
- aicda (activation induced cytidine deaminase)
- stmn4 (stathmin-like 4)
- hdac9b (histone deacetylase 9b)
- olfm1b (olfactomedin 1b)
- dner (delta/notch like EGF repeat containing)
- snap25a (synaptosome associated protein 25a)
- scube1 (signal peptide, CUB domain, EGF-like 1)
- fosab (Fos proto-oncogene, AP-1 transcription factor subunit b)
- slit1a (slit homolog 1a (Drosophila))
- irx3b (iroquois homeobox 3b)
- atp6v0cb (ATPase H+ transporting V0 subunit cb)
- sema6a (sema domain, transmembrane domain (TM), and cytoplasmic domain, (semaphorin) 6A)
- nrg1 (neuregulin 1)
- zic3 (zic family member 3 heterotaxy 1 (odd-paired homolog, Drosophila))
- vamp2 (vesicle-associated membrane protein 2)
- pou4f2 (POU class 4 homeobox 2)
- elovl4a (ELOVL fatty acid elongase 4a)
- atp6v1b2b (ATPase H+ transporting V1 subunit B2b)
- gcgrb (glucagon receptor b)
